# persistent truncus arteriosus

Organism: Mus musculus
Source: Mouse Genome Informatics, Mammalian Phenotype annotations of single-gene genotypes

complete failure of the common arterial trunk opening out of both ventricles to divide into the aorta and pulmonary artery during development

Genes whose perturbation gives this phenotype (76):
- Aldh1a2 (aldehyde dehydrogenase family 1, subfamily A2): Aldh1a2<tm1Dll>/Aldh1a2<tm1Ipc> PMID:12563036
- Ate1 (arginyltransferase 1): Ate1<tm1Avar>/Ate1<tm1Avar> PMID:12098698
- b2b1060Clo: b2b1060Clo/b2b1060Clo
- b2b1879Clo: b2b1879Clo/b2b1879Clo
- b2b2140Clo: b2b2140Clo/b2b2140Clo
- b2b243.1Clo: b2b243.1Clo/b2b243.1Clo
- b2b243Clo: b2b243Clo/b2b243Clo
- b2b2966Clo: b2b2966Clo/b2b2966Clo
- b2b3077Clo: b2b3077Clo/b2b3077Clo
- b2b3260Clo: b2b3260Clo/b2b3260Clo
- b2b540Clo: b2b540Clo/b2b540Clo
- b2b954Clo: b2b954Clo/b2b954Clo
- Brd2 (bromodomain containing 2): Brd2<em1(IMPC)Wtsi>/Brd2<em1(IMPC)Wtsi>
- Carm1 (coactivator-associated arginine methyltransferase 1): Carm1<tm1Mtb>/Carm1<tm1Mtb> PMID:35736367; Carm1<m9Bei>/Carm1<m9Bei> PMID:35736367
- Cc2d2a (coiled-coil and C2 domain containing 2A): Cc2d2a<b2b1035Clo>/Cc2d2a<b2b1035Clo>
- Ccp110 (centriolar coiled coil protein 110): Ccp110<tm1.2Asw>/Ccp110<tm1.2Asw> PMID:26965371
- Cert1 (ceramide transporter 1): Cert1<tm1a(KOMP)Wtsi>/Cert1<tm1a(KOMP)Wtsi>
- Chrd (chordin): Chrd<tm1Emdr>/Chrd<tm1Emdr> PMID:12810603; Chrd<tm1Emdr>/Chrd<tm1Emdr> PMID:19247433
- Chtop (chromatin target of PRMT1): Chtop<tm1a(EUCOMM)Wtsi>/Chtop<tm1a(EUCOMM)Wtsi>
- Cited2 (Cbp/p300-interacting transactivator, with Glu/Asp-rich carboxy-terminal domain, 2): Cited2<tm1Bha>/Cited2<tm1Bha> PMID:11694877; Cited2<tm1Ycy>/Cited2<tm1Ycy> PMID:12149478; Cited2<tm1Bha>/Cited2<tm1Bha> PMID:15475956
- Cplane1 (ciliogenesis and planar polarity effector 1): Cplane1<b2b012Clo>/Cplane1<b2b012Clo> PMID:25877302
- Cplane2 (ciliogenesis and planar polarity effector 2): Cplane2<b2b2827Clo>/Cplane2<b2b2827Clo>; Cplane2<b2b2804Clo>/Cplane2<b2b2804Clo>
- Dhx35 (DEAH-box helicase 35): Dhx35<tm1b(EUCOMM)Wtsi>/Dhx35<tm1b(EUCOMM)Wtsi>
- Dock1 (dedicator of cytokinesis 1): Dock1<b2b3190Clo>/Dock1<b2b3190Clo>
- Dvl2 (dishevelled segment polarity protein 2): Dvl2<tm1Awb>/Dvl2<tm1Awb> PMID:12421720
- Dvl3 (dishevelled segment polarity protein 3): Dvl3<tm1Awb>/Dvl3<tm1Awb> PMID:19008950
- Ece1 (endothelin converting enzyme 1): Ece1<tm1Reh>/Ece1<tm1Reh> PMID:9649553; Ece1<tm1Reh>/Ece1<tm1Reh> PMID:10811845
- Ednra (endothelin receptor type A): Ednra<tm1Ywa>/Ednra<tm1Ywa> PMID:9449664; Ednra<tm1Ywa>/Ednra<tm1Ywa> PMID:9649553
- Flna (filamin, alpha): Flna<Dilp2>/Y PMID:16825286; Flna<tm1.2Caw>/Y PMID:17172441
- Foxp1 (forkhead box P1): Foxp1<tm1Eem>/Foxp1<tm1Eem> PMID:15342473
- Fuz (fuzzy planar cell polarity protein): Fuz<Gt(OSTGST001398)Lex>/Fuz<Gt(OSTGST001398)Lex> PMID:19767740
- Gata3 (GATA binding protein 3): Gata3<tm1Gsv>/Gata3<tm1Gsv> PMID:18955134
- hlb549: hlb549/hlb549 PMID:16174781
- Hoxa3 (homeobox A3): Hoxa3<tm1Mrc>/Hoxa3<tm1Mrc> PMID:1673020
- Ift140 (intraflagellar transport 140): Ift140<b2b1283Clo>/Ift140<b2b1283Clo>
- Ift88 (intraflagellar transport 88): Ift88<cbbs>/Ift88<cbbs> PMID:19036983
- Jun (Jun proto-oncogene, AP-1 transcription factor subunit): Jun<tm5.1(Junb)Wag>/Jun<tm5.1(Junb)Wag> PMID:11818961; Jun<tm1Wag>/Jun<tm1Wag> PMID:10352021; Jun<tm6.1(Jund)Wag>/Jun<tm6.1(Jund)Wag> PMID:20300111
- Lama5 (laminin, alpha 5): Lama5<b2b2966.1Clo>/Lama5<b2b2966.1Clo>
- Lrp2 (low density lipoprotein receptor-related protein 2): Lrp2<b2b2671Clo>/Lrp2<b2b2671Clo>
- Ltbp1 (latent transforming growth factor beta binding protein 1): Ltbp1<tm1Veto>/Ltbp1<tm1Veto> PMID:17804598; Ltbp1<tm2Veto>/Ltbp1<tm2Veto> PMID:17804598; Ltbp1<b2b1000Clo>/Ltbp1<b2b1000Clo>
- Mecom (MDS1 and EVI1 complex locus): Mecom<tm2.2Aspe>/Mecom<tm2.2Aspe> PMID:24586749
- Meis2 (Meis homeobox 2): Meis2<tm1.2Zkoz>/Meis2<tm1.2Zkoz> PMID:26545946
- Morc2a (microrchidia 2A): Morc2a<em1(IMPC)Wtsi>/Morc2a<em1(IMPC)Wtsi>
- Mosmo (modulator of smoothened): Mosmo<em1Rroh>/Mosmo<em1Rroh> PMID:34486668
- Mrtfb (myocardin related transcription factor B): Mrtfb<Gt(RRJ478)Byg>/Mrtfb<Gt(RRJ478)Byg> PMID:17183527; Mrtfb<Gt(RRJ478)Byg>/Mrtfb<Gt(RRJ478)Byg> PMID:15951419
- Ndst1 (N-deacetylase/N-sulfotransferase (heparan glucosaminyl) 1): Ndst1<b2b2230Clo>/Ndst1<b2b2230Clo>
- Nf1 (neurofibromin 1): Nf1<tm1Fcr>/Nf1<tm1Fcr> PMID:7926784
- Nrp1 (neuropilin 1): Nrp1<tm1Hfu>/Nrp1<tm1Hfu> PMID:10518505
- Ntf3 (neurotrophin 3): Ntf3<tm1Par>/Ntf3<tm1Par> PMID:8841198
- Nxn (nucleoredoxin): Nxn<tm1Hmik>/Nxn<tm1Hmik> PMID:20970343
- Parva (parvin, alpha): Parva<tm1Ref>/Parva<tm1Ref> PMID:19798050
- Pax3 (paired box 3): Pax3<Sp-2H>/Pax3<Sp-2H> PMID:9344762; Pax3<Sp-1H>/Pax3<Sp-1H> PMID:2619088; Pax3<tm2Joe>/Pax3<tm2Joe> PMID:20045680
- Pbx1 (pre B cell leukemia homeobox 1): Pbx1<em1Dunw>/Pbx1<em1Dunw> PMID:31625560
- Pcsk5 (proprotein convertase subtilisin/kexin type 5): Pcsk5<vcc>/Pcsk5<vcc> PMID:18519639; Pcsk5<tm2.1Prat>/Pcsk5<vcc> PMID:18519639; Pcsk5<b2b585Clo>/Pcsk5<b2b585Clo>
- Pcsk6 (proprotein convertase subtilisin/kexin type 6): Pcsk6<tm1Rob>/Pcsk6<tm1Rob> PMID:10809672
- Pierce1 (piercer of microtubule wall 1): Pierce1<Gt(OST3440)Lex>/Pierce1<Gt(OST3440)Lex> PMID:27305836
- Plxnd1 (plexin D1): Plxnd1<tm1Joe>/Plxnd1<tm1Joe> PMID:15239958; Plxnd1<b2b553Clo>/Plxnd1<b2b553Clo>; Plxnd1<b2b3150Clo>/Plxnd1<b2b3150Clo>; 1 more
- Pnn (pinin): Pnn<tm1Sps>/Pnn<tm1Sps> PMID:17654715
- Psph (phosphoserine phosphatase): Psph<tm1a(EUCOMM)Hmgu>/Psph<tm1a(EUCOMM)Hmgu>
- Ptcra (pre T cell antigen receptor alpha): pta/pta PMID:15548583
- Qsox1 (quiescin Q6 sulfhydryl oxidase 1): Qsox1<b2b2673Clo>/Qsox1<b2b2673Clo>
- Rdh10 (retinol dehydrogenase 10 (all-trans)): Rdh10<tm1.1Ics>/Rdh10<tm1.1Ics> PMID:21930923; Rdh10<tm2Ics>/Rdh10<tm2Ics> PMID:21930923
- Rxra (retinoid X receptor alpha): Rxra<tm1Rev>/Rxra<tm1Rev> PMID:8823298
- Sema3c (sema domain, immunoglobulin domain (Ig), short basic domain, secreted, (semaphorin) 3C): Sema3c<tm1.1Jra>/Sema3c<tm1.1Jra> PMID:11688556; Sema3c<L605P>/Sema3c<L605P> PMID:15548583; Sema3c<L605P>/Sema3c<+> PMID:15548583
- Setd5 (SET domain containing 5): Setd5<tm1a(EUCOMM)Wtsi>/Setd5<+>
- Sh3pxd2a (SH3 and PX domains 2A): Sh3pxd2a<tm1b(EUCOMM)Wtsi>/Sh3pxd2a<tm1b(EUCOMM)Wtsi>
- Sox11 (SRY (sex determining region Y)-box 11): Sox11<tm1Weg>/Sox11<tm1Weg> PMID:15254231; Sox11<tm1.2Vlf>/Sox11<tm1.2Vlf> PMID:20596238
- Sox4 (SRY (sex determining region Y)-box 4): Sox4<tm1.1Vlf>/Sox4<tm1.1Vlf> PMID:18064674
- Ssr1 (signal sequence receptor, alpha): Ssr1<Gt(ble-lacZl)16Brr>/Ssr1<Gt(ble-lacZl)16Brr> PMID:17015483
- Ssr2 (signal sequence receptor, beta): Ssr2<tm1b(EUCOMM)Wtsi>/Ssr2<tm1b(EUCOMM)Wtsi>
- Tbc1d32 (TBC1 domain family, member 32): Tbc1d32<b2b2284Clo>/Tbc1d32<b2b2284Clo>; Tbc1d32<b2b2596Clo>/Tbc1d32<b2b2596Clo>; Tbc1d32<b2b3260.1Clo>/Tbc1d32<b2b3260.1Clo>
- Tbx1 (T-box 1): Tbx1<tm1Dsr>/Tbx1<tm1Dsr> PMID:15469978; Tbx1<tm1.1Dsr>/Tbx1<tm1.1Dsr> PMID:15469978; Tbx1<tm1Pa>/Tbx1<tm1Pa> PMID:11242110; 10 more
- Tfap2a (transcription factor AP-2, alpha): Tfap2a<tm1Will>/Tfap2a<tm1Will> PMID:11744375
- Vegfa (vascular endothelial growth factor A): Vegfa<tm1Pec>/Vegfa<tm1Pec> PMID:12539040; Vegfa<tm4Pec>/Vegfa<tm4Pec> PMID:12539040
- Wdpcp (WD repeat containing planar cell polarity effector): Wdpcp<cys40>/Wdpcp<cys40> PMID:24302887
- Wnt5a (WNT family member 5A): Wnt5a<b2b3077.1Clo>/Wnt5a<b2b3077.1Clo>

Further genes annotated to more specific terms (8):
- b2b1625Clo
- b2b1854Clo
- b2b1941Clo
- b2b2736.2Clo
- b2b2736Clo
- Bmpr2 (bone morphogenetic protein receptor type 2)
- Snx17 (sorting nexin 17)
- Tab1 (TGF-beta activated kinase 1/MAP3K7 binding protein 1)

Identifier: MP:0002633
Synonyms: common arterial trunk; persistent truncus arteriosis; PTA; single outflow tract; truncus arteriosis; truncus arteriosus
Parent terms: is a abnormal heart and great artery attachment; is a abnormal truncus arteriosus septation; is a aorticopulmonary septal defect
Child terms with annotated genes: persistent truncus arteriosus type i (9); persistent truncus arteriosus type ii (2); persistent truncus arteriosus type iv (3)
